# ELF1 (E74 like ETS transcription factor 1) (part 5 of 9)

Organism: Homo sapiens
Source: GTRD 20.06
Method: at least one ChIP-seq meta-cluster of the factor in the promoter, -1000 to +100 bp from the transcription start site

Bound genes, continued:
ENSG00000278915, ENSG00000278918, ENSG00000278922, ENSG00000278934, ENSG00000278952, ENSG00000278962, ENSG00000278963, ENSG00000278966, ENSG00000278982, ENSG00000278986, ENSG00000278987, ENSG00000278991, ENSG00000278993, ENSG00000278995, ENSG00000278999, ENSG00000279009, ENSG00000279010, ENSG00000279014, ENSG00000279019, ENSG00000279022, ENSG00000279029, ENSG00000279035, ENSG00000279040, ENSG00000279048, ENSG00000279063,
ENSG00000279066, ENSG00000279068, ENSG00000279069, ENSG00000279073, ENSG00000279075, ENSG00000279086, ENSG00000279093, ENSG00000279114, ENSG00000279119, ENSG00000279121, ENSG00000279123, ENSG00000279125, ENSG00000279126, ENSG00000279135, ENSG00000279140, ENSG00000279152, ENSG00000279161, ENSG00000279164, ENSG00000279172, ENSG00000279174, ENSG00000279176, ENSG00000279183, ENSG00000279212, ENSG00000279227, ENSG00000279229,
ENSG00000279243, ENSG00000279257, ENSG00000279259, ENSG00000279283, ENSG00000279296, ENSG00000279300, ENSG00000279306, ENSG00000279320, ENSG00000279329, ENSG00000279334, ENSG00000279340, ENSG00000279362, ENSG00000279368, ENSG00000279369, ENSG00000279391, ENSG00000279393, ENSG00000279396, ENSG00000279407, ENSG00000279409, ENSG00000279410, ENSG00000279423, ENSG00000279430, ENSG00000279431, ENSG00000279444, ENSG00000279446,
ENSG00000279459, ENSG00000279491, ENSG00000279539, ENSG00000279544, ENSG00000279576, ENSG00000279579, ENSG00000279584, ENSG00000279588, ENSG00000279591, ENSG00000279594, ENSG00000279598, ENSG00000279599, ENSG00000279601, ENSG00000279602, ENSG00000279605, ENSG00000279609, ENSG00000279611, ENSG00000279613, ENSG00000279628, ENSG00000279631, ENSG00000279650, ENSG00000279673, ENSG00000279689, ENSG00000279691, ENSG00000279692,
ENSG00000279697, ENSG00000279699, ENSG00000279708, ENSG00000279711, ENSG00000279713, ENSG00000279725, ENSG00000279742, ENSG00000279744, ENSG00000279753, ENSG00000279781, ENSG00000279785, ENSG00000279791, ENSG00000279799, ENSG00000279803, ENSG00000279821, ENSG00000279827, ENSG00000279840, ENSG00000279859, ENSG00000279862, ENSG00000279865, ENSG00000279875, ENSG00000279876, ENSG00000279877, ENSG00000279879, ENSG00000279884,
ENSG00000279886, ENSG00000279901, ENSG00000279908, ENSG00000279913, ENSG00000279930, ENSG00000279933, ENSG00000279935, ENSG00000279959, ENSG00000279988, ENSG00000280014, ENSG00000280035, ENSG00000280040, ENSG00000280046, ENSG00000280057, ENSG00000280129, ENSG00000280132, ENSG00000280138, ENSG00000280151, ENSG00000280152, ENSG00000280153, ENSG00000280155, ENSG00000280158, ENSG00000280161, ENSG00000280163, ENSG00000280167,
ENSG00000280168, ENSG00000280186, ENSG00000280187, ENSG00000280194, ENSG00000280211, ENSG00000280212, ENSG00000280233, ENSG00000280247, ENSG00000280248, ENSG00000280254, ENSG00000280262, ENSG00000280266, ENSG00000280277, ENSG00000280285, ENSG00000280303, ENSG00000280311, ENSG00000280320, ENSG00000280326, ENSG00000280331, ENSG00000280365, ENSG00000280367, ENSG00000280379, ENSG00000280389, ENSG00000280403, ENSG00000280417,
ENSG00000280426, ENSG00000280440, ENSG00000280494, ENSG00000280530, ENSG00000280537, ENSG00000280571, ENSG00000280607, ENSG00000280649, ENSG00000280671, ENSG00000280734, ENSG00000280778, ENSG00000280852, ENSG00000280890, ENSG00000280893, ENSG00000280916, ENSG00000280987, ENSG00000281010, ENSG00000281039, ENSG00000281126, ENSG00000281162, ENSG00000281248, ENSG00000281311, ENSG00000281348, ENSG00000281420, ENSG00000281472,
ENSG00000281501, ENSG00000281548, ENSG00000281613, ENSG00000281620, ENSG00000281641, ENSG00000281656, ENSG00000281676, ENSG00000281741, ENSG00000281760, ENSG00000281873, ENSG00000282097, ENSG00000282199, ENSG00000282206, ENSG00000282218, ENSG00000282278, ENSG00000282381, ENSG00000282413, ENSG00000282527, ENSG00000282682, ENSG00000282728, ENSG00000282827, ENSG00000282836, ENSG00000282840, ENSG00000282870, ENSG00000282897,
ENSG00000282933, ENSG00000282968, ENSG00000282988, ENSG00000282995, ENSG00000282996, ENSG00000283010, ENSG00000283023, ENSG00000283040, ENSG00000283064, ENSG00000283108, ENSG00000283117, ENSG00000283138, ENSG00000283142, ENSG00000283143, ENSG00000283149, ENSG00000283151, ENSG00000283155, ENSG00000283162, ENSG00000283189, ENSG00000283201, ENSG00000283208, ENSG00000283219, ENSG00000283224, ENSG00000283228, ENSG00000283233,
ENSG00000283234, ENSG00000283251, ENSG00000283263, ENSG00000283269, ENSG00000283299, ENSG00000283321, ENSG00000283332, ENSG00000283352, ENSG00000283376, ENSG00000283402, ENSG00000283403, ENSG00000283411, ENSG00000283430, ENSG00000283440, ENSG00000283445, ENSG00000283467, ENSG00000283472, ENSG00000283494, ENSG00000283511, ENSG00000283515, ENSG00000283528, ENSG00000283529, ENSG00000283549, ENSG00000283553, ENSG00000283563,
ENSG00000283577, ENSG00000283580, ENSG00000283590, ENSG00000283619, ENSG00000283627, ENSG00000283635, ENSG00000283663, ENTPD1, ENTPD1-AS1, ENTPD2, ENTPD3-AS1, ENTPD4, ENTPD5, ENTPD6, ENTPD7, ENTPD8, ENTR1, ENTREP2, ENTREP3, ENY2, EOGT, EOLA1, EOLA1-DT, EOLA2, EOLA2-DT,
EOMES, EP300, EP300-AS1, EP400, EP400P1, EPAS1, EPB41, EPB41L1, EPB41L2, EPB41L3, EPB41L4A, EPB41L4A-DT, EPB41L4B, EPB41L5, EPB42, EPC1, EPC1-AS1, EPC2, EPCAM, EPCIP-AS1, EPDR1, EPG5, EPHA1, EPHA10, EPHA2,
EPHA3, EPHA4, EPHA5, EPHA5-AS1, EPHA8, EPHB1, EPHB2, EPHB3, EPHB4, EPHB6, EPHX1, EPHX2, EPHX3, EPHX4, EPIC1, EPIST, EPM2A, EPM2A-DT, EPM2AIP1, EPN1, EPN2, EPN3, EPOR, EPPIN, EPPK1,
EPRS1, EPS15, EPS15-AS1, EPS15L1, EPS8, EPS8L1, EPS8L2, EPS8L3, EPSTI1, ERAL1, ERAP1, ERAP2, ERBB2, ERBB3, ERBB4, ERBIN, ERC1, ERC2, ERCC1, ERCC2, ERCC3, ERCC4, ERCC5, ERCC6, ERCC6L,
ERCC6L2, ERCC6L2-AS1, ERCC8, ERF, ERFE, ERG, ERG28, ERGIC1, ERGIC2, ERGIC3, ERH, ERI1, ERI2, ERI3, ERICH1, ERICH4, ERICH5, ERICH6, ERICH6-AS1, ERICH6B, ERLEC1, ERLIN1, ERLIN2, ERLN, ERMAP,
ERMARD, ERMP1, ERN1, ERN2, ERO1A, ERO1B, ERP27, ERP29, ERP44, ERRFI1, ERV3-1, ERVE-5, ERVFRD-1, ERVK3-1, ERVMER34-1, ESAM, ESAM-AS1, ESCO1, ESCO2, ESD, ESF1, ESPL1, ESPN, ESPNL, ESR2,
ESRP1, ESRP2, ESRRA, ESRRB, ESRRG, ESS2, ESYT1, ESYT2, ESYT3, ETAA1, ETF1, ETFA, ETFB, ETFBKMT, ETFDH, ETFRF1, ETHE1, ETNK1, ETNK1-DT, ETNK2, ETNPPL, ETS1, ETS2, ETV1, ETV2,
ETV3, ETV3L, ETV4, ETV5, ETV6, ETV7, EVA1A, EVA1B, EVA1C, EVC, EVC2, EVI2A, EVI2B, EVI5, EVI5L, EVL, EVPL, EVX1, EVX1-AS, EWSAT1, EWSR1, EWSR1P2, EXD1, EXD2, EXD3,
EXO1, EXO5, EXOC1, EXOC2, EXOC3, EXOC3L1, EXOC3L4, EXOC4, EXOC5, EXOC6, EXOC6B, EXOC7, EXOC8, EXOG, EXOSC1, EXOSC10, EXOSC2, EXOSC3, EXOSC4, EXOSC5, EXOSC6, EXOSC7, EXOSC8, EXOSC9, EXPH5,
EXT1, EXT2, EXTL1, EXTL2, EXTL3, EXTL3-AS1, EYA1, EYA2, EYA3, EYA4, EYS, EZH1, EZH2, EZR, F10, F11-AS1, F11R, F12, F13A1, F2, F2R, F2RL1, F2RL3, F3, F5,
F7, F8, FA2H, FAABTP, FAAH, FAAP100, FAAP20, FAAP24, FABP1, FABP3, FABP5, FABP5P3, FABP5P5, FABP6, FADD, FADS1, FADS2, FADS3, FADS6, FAF1, FAF2, FAH, FAHD1, FAHD2A, FAHD2B,
FAIM, FAIM2, FALEC, FAM107B, FAM110A, FAM110B, FAM110C, FAM111A, FAM111A-DT, FAM111B, FAM114A1, FAM114A2, FAM117A, FAM117B, FAM120A, FAM120AOS, FAM120B, FAM120C, FAM124A, FAM124B, FAM131A, FAM131B, FAM131B-AS2, FAM131C, FAM133B,
FAM135A, FAM135A-AS1, FAM135B, FAM13A, FAM13B, FAM13C, FAM149A, FAM149B1, FAM151B, FAM151B-DT, FAM156A, FAM157A, FAM161A, FAM161B, FAM162A, FAM163A, FAM163B, FAM167A, FAM168A, FAM168B, FAM169A, FAM171A1, FAM171A2, FAM171B, FAM174A,
FAM174A-DT, FAM174B, FAM174C, FAM178B, FAM181A, FAM181A-AS1, FAM181B, FAM184A, FAM184B, FAM185A, FAM187A, FAM193A, FAM193B, FAM199X, FAM204A, FAM20A, FAM20B, FAM20C, FAM216A, FAM217B, FAM218A, FAM219A, FAM219B, FAM21EP, FAM220A,
FAM221A, FAM221B, FAM222A, FAM222A-AS1, FAM222B, FAM225A, FAM225B, FAM227A, FAM227B, FAM228A, FAM228B, FAM229A, FAM229B, FAM234A, FAM234B, FAM240B, FAM241A, FAM241B, FAM242A, FAM24B, FAM32A, FAM3A, FAM3C, FAM3D, FAM41C,
FAM43A, FAM43B, FAM47E, FAM47E-STBD1, FAM50A, FAM50B, FAM53A, FAM53B, FAM66B, FAM66C, FAM76A, FAM76B, FAM78A, FAM78B, FAM81A, FAM81B, FAM86B1, FAM86B3P, FAM86C1P, FAM86C2P, FAM86DP, FAM86EP, FAM86FP, FAM86GP, FAM86HP,
FAM86JP, FAM86KP, FAM88B, FAM89A, FAM89B, FAM8A1, FAM90A1, FAM91A1, FAN1, FANCA, FANCB, FANCD2, FANCD2OS, FANCE, FANCF, FANCG, FANCI, FANCL, FANCM, FANK1, FAR1, FAR2, FAR2-AS1, FAR2P2, FARP1,
FARP2, FARS2, FARS2-AS2, FARSA, FARSA-AS1, FARSB, FAS, FASN, FASTK, FASTKD1, FASTKD2, FASTKD3, FASTKD4, FASTKD5, FAT1, FAT3, FAU, FAUP4, FAXC, FAXDC2, FBF1, FBH1, FBL, FBLIM1, FBLL1,
FBLN1, FBLN2, FBLN5, FBLN7, FBN1, FBN1-DT, FBN2, FBN3, FBP1, FBP2, FBRS, FBRSL1, FBXL12, FBXL13, FBXL14, FBXL15, FBXL16, FBXL17, FBXL18, FBXL19, FBXL19-AS1, FBXL2, FBXL20, FBXL3, FBXL4,
FBXL5, FBXL6, FBXL8, FBXL9P, FBXO10, FBXO11, FBXO15, FBXO16, FBXO17, FBXO2, FBXO21, FBXO22, FBXO24, FBXO25, FBXO27, FBXO28, FBXO3, FBXO30, FBXO31, FBXO32, FBXO33, FBXO34, FBXO34-AS1, FBXO36, FBXO38,
FBXO39, FBXO4, FBXO41, FBXO42, FBXO43, FBXO44, FBXO45, FBXO46, FBXO47, FBXO48, FBXO5, FBXO6, FBXO7, FBXO8, FBXO9, FBXW11, FBXW11P1, FBXW2, FBXW4, FBXW4P1, FBXW5, FBXW7, FBXW8, FBXW9, FCER1G,
FCF1, FCF1P3, FCGR2A, FCGRT, FCHO1, FCHO2, FCHSD1, FCHSD2, FCMR, FCRL1, FCRL6, FCRLB, FCSK, FDFT1, FDPS, FDX2, FDXACB1, FDXR, FECH, FEM1A, FEM1B, FEM1C, FEN1, FENDRR, FER,
FER1L4, FER1L5, FER1L6, FER1L6-AS1, FERMT1, FERMT2, FERMT3, FERRY3, FES, FETUB, FEV, FEZ2, FEZF1, FEZF1-AS1, FFAR1, FFAR2, FFAR4, FGA, FGB, FGD1, FGD2, FGD3, FGD4, FGD5-AS1, FGD5P1,
FGD6, FGF1, FGF11, FGF12, FGF12-AS2, FGF13, FGF13-AS1, FGF14, FGF14-AS2, FGF14-IT1, FGF18, FGF19, FGF2, FGF20, FGF22, FGF5, FGF7, FGF8, FGF9, FGFR1, FGFR1OP2, FGFR2, FGFR3, FGFR3P6, FGFR4,
FGFRL1, FGGY, FGL1, FGL2, FGR, FH, FHAD1, FHDC1, FHIP1A, FHIP1A-DT, FHIP1B, FHIP2A, FHIP2B, FHIT, FHL1, FHL1P1, FHL2, FHL3, FHOD1, FHOD3, FIBCD1, FIBP, FICD, FIG4, FIGN,
FIGNL1, FILIP1L, FIP1L1, FIRRE, FIRRM, FIS1, FITM2, FIZ1, FJX1, FKBP10, FKBP11, FKBP14, FKBP15, FKBP1A, FKBP1B, FKBP1C, FKBP2, FKBP3, FKBP4, FKBP4P6, FKBP5, FKBP7, FKBP8, FKBP9, FKBP9P1,
FKBPL, FKRP, FKTN, FKTN-AS1, FLACC1, FLAD1, FLCN, FLG-AS1, FLI1, FLII, FLJ13224, FLJ30679, FLJ33534, FLJ38576, FLJ42393, FLJ46284, FLNA, FLNB, FLNC, FLNC-AS1, FLOT1, FLOT2, FLRT3, FLT1, FLT3,
FLT3LG, FLT4, FLVCR1, FLVCR1-DT, FLVCR2, FLYWCH1, FLYWCH2, FMC1, FMC1-LUC7L2, FMN1, FMN2, FMNL1, FMNL2, FMNL3, FMO4, FMO5, FMR1, FMR1-AS1, FMR1NB, FN1, FN3K, FN3KRP, FNBP1, FNBP1L, FNBP4,
FNDC10, FNDC11, FNDC3A, FNDC3B, FNDC4, FNDC5, FNDC7, FNIP1, FNIP2, FNTA, FNTB, FO704657.1, FOCAD, FOCAD-AS1, FOLH1, FOLR1, FOS, FOSB, FOSL1, FOSL2, FOSL2-AS1, FOXA1, FOXA2, FOXA3, FOXB1,
FOXC1, FOXC2, FOXD1, FOXD2-AS1, FOXD3, FOXD3-AS1, FOXF1, FOXH1, FOXI2, FOXI3, FOXJ1, FOXJ2, FOXJ3, FOXK1, FOXK2, FOXL1, FOXL2, FOXL2NB, FOXM1, FOXN2, FOXN3, FOXN3-AS1, FOXN3P1, FOXN4, FOXO1,
FOXO1B, FOXO3, FOXO4, FOXP1, FOXP2, FOXP4, FOXP4-AS1, FOXQ1, FOXR1, FOXRED1, FOXRED2, FPGS, FPGT, FPGT-TNNI3K, FPR1, FPR2, FRA10AC1, FRAS1, FRAT1, FRAT2, FREM2, FREM3, FREY1, FRG1, FRG1-DT,
FRG1BP, FRG1CP, FRG1FP, FRG1HP, FRG1JP, FRK, FRMD1, FRMD3, FRMD3-AS1, FRMD4A, FRMD4B, FRMD5, FRMD6, FRMD6-AS1, FRMD8, FRMPD1, FRRS1, FRRS1L, FRS2, FRS3, FRY, FRYL, FSAF1, FSBP, FSCN1,
FSD1, FSD1L, FSD2, FSIP1, FSIP2, FST, FSTL1, FSTL3, FSTL4, FTCD, FTCDNL1, FTH1, FTH1P10, FTH1P29, FTH1P6, FTL, FTLP10, FTMT, FTO, FTSJ1, FTSJ3, FTX, FUBP1, FUBP3, FUCA1,
FUCA2, FUNDC1, FUNDC2, FUOM, FURIN, FUS, FUT3, FUT4, FUT5, FUT6, FUT7, FUT8, FUT9, FUZ, FXN, FXR1, FXR2, FXYD1, FXYD2, FXYD3, FXYD5, FXYD6, FXYD6-AS1, FXYD6-FXYD2, FXYD7,
FYB1, FYCO1, FYN, FYRD1, FYTTD1, FZD1, FZD2, FZD3, FZD4, FZD4-DT, FZD5, FZD6, FZD7, FZD8, FZD9, FZR1, G0S2, G2E3, G2E3-AS1, G3BP1, G3BP2, G6PC3, G6PD, GAA, GAB1,
GAB2, GAB3, GAB4, GABARAP, GABARAPL1, GABARAPL2, GABBR1, GABBR2, GABPA, GABPB1, GABPB2, GABRA1, GABRA2, GABRA4, GABRA5, GABRA6, GABRB1, GABRB2, GABRB3, GABRE, GABRQ, GABRR1, GAD1, GAD2, GADD45A,
GADD45B, GADD45G, GADD45GIP1, GADL1, GAK, GAL, GAL3ST1, GAL3ST4, GALC, GALE, GALK1, GALK2, GALM, GALNS, GALNT1, GALNT10, GALNT11, GALNT12, GALNT13, GALNT14, GALNT16, GALNT17, GALNT18, GALNT18-AS1, GALNT2,
GALNT3, GALNT4, GALNT5, GALNT6, GALNT7, GALNT7-DT, GALNT8, GALNT9, GALNTL6, GALR1, GALR2, GALT, GAMT, GAN, GANAB, GANC, GAP43, GAPDH, GAPDHP49, GAPT, GAPVD1, GAR1, GAR1-DT, GAREM1, GAREM2,
GARIN5A, GARNL3, GARRE1, GARS1, GART, GAS1, GAS1RR, GAS2, GAS2L1, GAS2L3, GAS5, GAS6, GAS6-DT, GAS7, GASK1A, GASK1B, GASK1B-AS1, GATA2, GATA3, GATA3-AS1, GATA4, GATA5, GATA6, GATA6-AS1, GATAD1,
GATAD2A, GATAD2B, GATB, GATC, GATD1, GATD1-DT, GATD3, GATM, GBA1, GBA1LP, GBA2, GBF1, GBGT1, GBP2, GBP3, GBP4, GBP5, GBX1, GBX2, GBX2-AS1, GC, GCA, GCAT, GCATP1, GCAWKR,
GCC1, GCC2, GCC2-AS1, GCDH, GCFC2, GCGR, GCH1, GCHFR, GCK, GCLC, GCLM, GCN1, GCNT1, GCNT2, GCNT2P1, GCNT3, GCSAM, GCSAML, GCSH, GCSHP2, GCSHP5, GDA, GDAP1, GDAP2, GDE1,
GDF1, GDF10, GDF11, GDF15, GDF3, GDF5, GDF6, GDF7, GDF9, GDI1, GDI2, GDNF, GDPD1, GDPD3, GDPD5, GDPGP1, GEM, GEMIN2, GEMIN4, GEMIN5, GEMIN6, GEMIN7, GEMIN8, GEN1, GET1,
GET3, GET4, GFAP, GFER, GFI1, GFI1B, GFM1, GFM2, GFOD1, GFOD2, GFOD3P, GFPT1, GFPT2, GFRA1, GFRA2, GFRA3, GFUS, GFY, GGA1, GGA2, GGA3, GGACT, GGCT, GGCTP1, GGCX,
GGH, GGN, GGNBP2, GGPS1, GGT1, GGT7, GGTA1, GH2, GHDC, GHET1, GHITM, GHR, GHRHR, GHRL, GID4, GID8, GIGYF2, GIHCG, GIMAP1, GIMAP1-GIMAP5, GIMAP2, GIMAP5, GIMAP6, GIN1, GINM1,
GINS1, GINS2, GINS3, GINS4, GIPC1, GIPC2, GIPC3, GIPR, GIRGL, GIT1, GIT2, GJA3, GJA8, GJA9, GJB2, GJB3, GJB6, GJC1, GJC2, GJC3, GJD3, GK, GK5, GKAP1, GLA,
GLB1, GLB1L, GLB1L3, GLCCI1, GLCE, GLDC, GLDN, GLE1, GLG1, GLI1, GLI2, GLI3, GLI4, GLIPR1, GLIPR1L1, GLIPR1L2, GLIPR2, GLIS1, GLIS2, GLIS2-AS1, GLIS3, GLMN, GLMP, GLO1, GLOD4,
GLOD5, GLP1R, GLRA2, GLRA3, GLRB, GLRX, GLRX2, GLRX3, GLRX5, GLS, GLS2, GLT8D1, GLT8D2, GLTC1, GLTP, GLTPD2, GLUD1, GLUD1P2, GLUD1P3, GLUD2, GLUL, GLULP1, GLYAT, GLYATL1-AS1, GLYCTK,
GLYR1, GM2A, GMCL1, GMDS, GMDS-DT, GMEB1, GMEB2, GMFB, GMFG, GMIP, GML, GMNC, GMNN, GMPPA, GMPPB, GMPR, GMPR2, GMPS, GNA11, GNA12, GNA13, GNA14, GNA15, GNA15-DT, GNAI1,
GNAI2, GNAI3, GNAL, GNAO1, GNAO1-DT, GNAQ, GNAS, GNAS-AS1, GNAT1, GNAZ, GNB1, GNB1-DT, GNB1L, GNB2, GNB4, GNB5, GNE, GNG11, GNG12, GNG12-AS1, GNG13, GNG2, GNG4, GNG5, GNG7,
GNG8, GNGT2, GNL1, GNL2, GNL3, GNL3L, GNMT, GNPAT, GNPDA1, GNPDA2, GNPNAT1, GNPTAB, GNPTG, GNRHR2, GNS, GOLGA1, GOLGA2, GOLGA2P5, GOLGA3, GOLGA4, GOLGA4-AS1, GOLGA5, GOLGA6L2, GOLGA6L7, GOLGA7,
GOLGA7B, GOLGA7B-DT, GOLGA8A, GOLGA8B, GOLGB1, GOLIM4, GOLM1, GOLM2, GOLPH3, GOLPH3L, GOLT1A, GOLT1B, GON4L, GON7, GOPC, GORAB, GORAB-AS1, GORASP1, GORASP2, GOSR1, GOSR2, GOT1, GOT1-DT, GOT2, GP1BB,
GP9, GPA33, GPAA1, GPALPP1, GPAM, GPANK1, GPAT3, GPAT4, GPATCH11, GPATCH2, GPATCH2L, GPATCH3, GPATCH4, GPATCH8, GPBP1, GPBP1L1, GPC1, GPC1-AS1, GPC2, GPC3, GPC4, GPC5, GPC6, GPCPD1, GPD1L,
GPD2, GPER1, GPHA2, GPHN, GPHRA, GPHRB, GPI, GPKOW, GPLD1, GPN1, GPN2, GPN3, GPNMB, GPR107, GPR108, GPR132, GPR135, GPR137, GPR137B, GPR137C, GPR139, GPR141, GPR146, GPR148, GPR150,
GPR152, GPR153, GPR155, GPR156, GPR157, GPR158, GPR158-AS1, GPR160, GPR161, GPR162, GPR17, GPR173, GPR176, GPR176-DT, GPR18, GPR180, GPR19, GPR199P, GPR20, GPR22, GPR27, GPR3, GPR35, GPR37, GPR39,
GPR4, GPR55, GPR6, GPR63, GPR65, GPR68, GPR75, GPR75-ASB3, GPR83, GPR85, GPR87, GPR89P, GPRACR, GPRASP3, GPRC5A, GPRC5B, GPRC5C, GPRC5D-AS1, GPRIN1, GPRIN3, GPS1, GPS2, GPS2P2, GPSM1, GPSM2,
GPSM3, GPT, GPT2, GPX1, GPX2, GPX3, GPX4, GPX7, GPX8, GRAMD1A, GRAMD1B, GRAMD1C, GRAMD2A, GRAMD2B, GRAMD4, GRAP2, GRASLND, GRB10, GRB2, GRB7, GREB1, GREB1L, GREB1L-DT, GREM1, GREP1,
GRHL1, GRHL2, GRHL2-DT, GRHL3, GRHPR, GRIA2, GRIA4, GRID1, GRID2, GRID2IP, GRIFIN, GRIK1-AS3, GRIK3, GRIK4, GRIK5, GRIN1, GRIN2A, GRIN2B, GRIN2C, GRIN3A, GRIN3B, GRINA, GRIP1, GRIPAP1, GRK1,
GRK2, GRK3, GRK3-AS1, GRK4, GRK5, GRK6, GRM1, GRM2, GRM3, GRM4, GRM5, GRM7, GRM7-AS3, GRM8, GRN, GRP, GRPEL1, GRPEL2, GRPR, GRSF1, GRTP1, GRWD1, GS1-24F4.2, GSAP, GSC,
GSDMA, GSDMB, GSDMC, GSDMD, GSDME, GSE1, GSEC, GSG1L, GSK3A, GSK3B, GSK3B-DT, GSKIP, GSN, GSN-AS1, GSPT1, GSPT2, GSR, GSS, GSTA4, GSTCD, GSTK1, GSTM1, GSTM2, GSTM3, GSTM4,
GSTO1, GSTO2, GSTP1, GSTZ1, GSX1, GSX2, GTF2A1, GTF2A1-AS1, GTF2A2, GTF2B, GTF2E1, GTF2E2, GTF2F1, GTF2F2, GTF2H1, GTF2H2C, GTF2H3, GTF2H4, GTF2H5, GTF2I, GTF2IP12, GTF2IP4, GTF2IRD1, GTF2IRD1P1, GTF2IRD2,
GTF2IRD2B, GTF2IRD2P1, GTF3A, GTF3C1, GTF3C2, GTF3C2-AS2, GTF3C3, GTF3C4, GTF3C5, GTF3C6, GTPBP1, GTPBP2, GTPBP3, GTPBP4, GTPBP6, GTPBP8, GTSCR1, GTSE1, GTSE1-DT, GTSF1, GUCD1, GUCY1A1, GUCY1A2, GUCY1B1, GUCY1B2,
GUCY2C, GUF1, GUK1, GULP1, GUSB, GUSBP1, GUSBP11, GUSBP2, GUSBP5, GVQW3, GXYLT1, GXYLT2, GYG1, GYG2, GYPC, GYS1, GZF1, GZMM, H1-0, H1-1, H1-10, H1-2, H1-3, H1-4, H1-5,
H1-9P, H2AC10P, H2AC11, H2AC12, H2AC13, H2AC14, H2AC15, H2AC16, H2AC17, H2AC20, H2AC21, H2AC25, H2AC2P, H2AC4, H2AC6, H2AC7, H2AC8, H2AJ, H2AX, H2AZ1, H2AZ2, H2AZ2-DT, H2BC10, H2BC11, H2BC12,
H2BC15, H2BC17, H2BC18, H2BC21, H2BC26, H2BC27P, H2BC2P, H2BC4, H2BC5, H2BC6, H2BC7, H2BC8, H2BC9, H3-3A, H3-3B, H3-4, H3C1, H3C10, H3C11, H3C12, H3C13, H3C4, H3C5P, H3C6, H3C7,
H3C8, H3C9P, H3P1, H3P13, H3P15, H3P3, H3P32, H3P33, H3P36, H4C1, H4C11, H4C12, H4C13, H4C16, H4C2, H4C3, H4C4, H4C5, H4C6, H4C8, H6PD, HAAO, HABP2, HABP4, HACD1,
HACD2, HACD3, HACD4, HACE1, HACL1, HACL2, HADH, HADHA, HADHB, HAGH, HAGHL, HAGLR, HAL, HAMP, HAND1, HAND2, HAP1, HAPLN1, HAPLN3, HAPLN4, HAPSTR1, HAR1B, HARBI1, HARS1, HARS2,
HAS1, HAS3, HASPIN, HAT1, HAUS1, HAUS2, HAUS3, HAUS4, HAUS5, HAUS5-DT, HAUS6, HAUS7, HAUS8, HAVCR1, HAVCR2, HAX1, HBD, HBEGF, HBM, HBP1, HBQ1, HBS1L, HBZ, HCCAT5, HCCS,
HCCS-DT, HCFC1, HCFC1R1, HCFC2, HCG15, HCG18, HCG20, HCG25, HCG27, HCG4P8, HCG9, HCK, HCLS1, HCN1, HCN3, HCP5, HCRTR1, HCST, HDAC1, HDAC10, HDAC11, HDAC11-AS1, HDAC2, HDAC3, HDAC4,
HDAC4-AS1, HDAC5, HDAC6, HDAC7, HDAC8, HDAC9, HDDC2, HDDC3, HDGF, HDGFL2, HDGFL3, HDHD2, HDHD3, HDHD5, HDHD5-AS1, HDIP1, HDLBP, HEATR1, HEATR3, HEATR5A, HEATR5A-DT, HEATR5B, HEATR6, HEBP1, HEBP2,
HECA, HECTD1, HECTD2, HECTD3, HECTD4, HECW1, HECW2, HECW2-AS1, HEG1, HEIH, HELB, HELLS, HELQ, HELZ, HELZ2, HEMGN, HEMK1, HEMK2, HENMT1, HEPACAM2, HEPH, HERC1, HERC2P2, HERC3, HERC4,
HERC5, HERC6, HERPUD1, HERPUD2, HERPUD2-AS1, HES1, HES2, HES4, HES5, HES6, HESX1, HEXA, HEXA-AS1, HEXB, HEXD, HEXIM1, HEXIM2, HEXIM2-AS2, HEY1, HEY2, HEY2-AS1, HEYL, HFE, HFM1, HGD,
HGFAC, HGH1, HGS, HGSNAT, HHAT, HHATL, HHATL-AS1, HHEX, HHIP, HHIP-AS1, HHIPL1, HHLA2, HIBADH, HIBCH, HIC1, HIC2, HID1, HID1-AS1, HIF1A, HIF1A-AS3, HIF1AN, HIF3A, HIGD1A, HIGD2A, HIGD2B,
HIKESHI, HILPDA, HILPDA-AS1, HINFP, HINT1, HINT2, HINT3, HIP1, HIP1R, HIPK1, HIPK1-AS1, HIPK2, HIPK3, HIRA, HIRIP3, HISLA, HIST1H3B, HIST1H3C, HIVEP1, HIVEP2, HIVEP3, HJURP, HJV, HK1, HK2,
HK2-DT, HK3, HLA-A, HLA-B, HLA-C, HLA-DMA, HLA-DMB, HLA-DPA1, HLA-DQA1, HLA-DRB1, HLA-DRB5, HLA-E, HLA-F, HLA-F-AS1, HLA-H, HLA-K, HLA-L, HLCS, HLCS-AS1, HLF, HLTF, HLTF-AS1, HLX, HLX-AS1, HM13,
HM13-AS1, HM13-IT1, HMBOX1, HMBS, HMCES, HMCN1, HMCN2, HMG20A, HMG20B, HMGA1, HMGA2, HMGA2-AS1, HMGB1, HMGB1P35, HMGB2, HMGB3, HMGB3P22, HMGB3P27, HMGCL, HMGCLL1, HMGCR, HMGCS1, HMGN1, HMGN1P32, HMGN1P5,
HMGN2, HMGN3, HMGN3-AS1, HMGN4, HMGN5, HMGXB3, HMGXB4, HMHB1, HMMR, HMOX1, HMOX2, HMSD, HMX2, HMX3, HNF1A, HNF1A-AS1, HNF1B, HNF4A, HNF4G, HNMT, HNRNPA0, HNRNPA1, HNRNPA1P49, HNRNPA2B1, HNRNPA3,
HNRNPA3P15, HNRNPA3P16, HNRNPAB, HNRNPC, HNRNPD, HNRNPDL, HNRNPF, HNRNPH1, HNRNPH2, HNRNPH3, HNRNPK, HNRNPL, HNRNPLL, HNRNPM, HNRNPR, HNRNPU, HNRNPUL1, HNRNPUL2, HNRNPUL2-BSCL2, HOGA1, HOMER1, HOMER2, HOMER3, HOMEZ, HOOK1,
HOOK2, HOOK3, HOPX, HORMAD2, HORMAD2-AS1, HOTAIR, HOTAIRM1, HOXA-AS3, HOXA1, HOXA10, HOXA10-HOXA9, HOXA11-AS, HOXA13, HOXA3, HOXA4, HOXA5, HOXA6, HOXA7, HOXA9, HOXB-AS1, HOXB-AS3, HOXB-AS4, HOXB13, HOXB2, HOXB3,
HOXB4, HOXB5, HOXB6, HOXB7, HOXB8, HOXB9, HOXC-AS1, HOXC-AS2, HOXC10, HOXC12, HOXC13, HOXC13-AS, HOXC4, HOXC5, HOXC6, HOXC9, HOXD11, HOXD3, HOXD8, HOXD9, HP1BP3, HPCA, HPCAL1, HPCAL4, HPD,
HPDL, HPF1, HPGD, HPGDS, HPN, HPRT1, HPS1, HPS3, HPS4, HPS5, HPS6, HPSE, HPX, HR, HRAS, HRC, HRCT1, HRH1, HRH2, HRH3, HRK, HROB, HS1BP3, HS1BP3-IT1, HS2ST1,
HS3ST1, HS3ST2, HS3ST3A1, HS3ST3B1, HS3ST5, HS6ST1, HS6ST2, HS6ST3, hsa-mir-423, HSBP1, HSBP1L1, HSCB, HSD11B1-AS1, HSD11B1L, HSD11B2, HSD17B1, HSD17B1-AS1, HSD17B10, HSD17B11, HSD17B12, HSD17B14, HSD17B2, HSD17B4, HSD17B6, HSD17B7,
HSD17B7P2, HSD17B8, HSD3B7, HSD52, HSDL1, HSDL2, HSF1, HSF2, HSF2BP, HSF4, HSF5, HSH2D, HSP90AA1, HSP90AB1, HSP90B1, HSPA12A, HSPA12B, HSPA13, HSPA14, HSPA1A, HSPA1B, HSPA1L, HSPA2, HSPA2-AS1, HSPA4,
HSPA4L, HSPA5, HSPA5-DT, HSPA6, HSPA8, HSPA9, HSPB1, HSPB6, HSPB9, HSPBAP1, HSPBP1, HSPD1, HSPD1P12, HSPE1, HSPE1-MOB4, HSPE1P22, HSPG2, HSPH1, HTATIP2, HTATSF1, HTD2, HTR1B, HTR2A, HTR3A, HTR4,
HTR5A, HTR5BP, HTR6, HTR7, HTR7P1, HTRA1, HTRA2, HTRA3, HTT, HTT-AS, HUNK, HUS1, HUWE1, HVCN1, HYAL1, HYAL2, HYAL3, HYCC1, HYCC2, HYI, HYI-AS1, HYKK, HYLS1, HYMAI, HYOU1,
HYPK, IAH1, IARS1, IARS2, IBA57, IBA57-DT, IBTK, ICA1, ICA1L, ICAM1, ICAM2, ICAM3, ICAM4, ICAM4-AS1, ICAM5, ICE1, ICE2, ICMT, ICMT-DT, ID1, ID2, ID2-AS1, ID3, IDE, IDH1,
IDH1-AS1, IDH2, IDH3A, IDH3B, IDH3G, IDI1, IDI2-AS1, IDNK, IDO1, IDS, IDUA, IER2, IER3, IER3IP1, IER5, IER5L, IFFO1, IFFO2, IFI16, IFI27, IFI27L1, IFI27L2, IFI30, IFI35, IFI44L,
IFI6, IFIH1, IFIT1, IFIT3, IFIT5, IFITM1, IFITM10, IFITM2, IFITM3, IFNA2, IFNA7, IFNAR1, IFNAR2, IFNB1, IFNGR1, IFNGR2, IFNL4P1, IFNLR1, IFRD1, IFRD2, IFT122, IFT140, IFT172, IFT20, IFT22,
IFT25, IFT27, IFT38, IFT43, IFT46, IFT52, IFT54, IFT56, IFT57, IFT70A, IFT70B, IFT74, IFT74-AS1, IFT80, IFT81, IFT88, IFTAP, IGBP1, IGDCC3, IGDCC4, IGF1, IGF1R, IGF2, IGF2-AS, IGF2BP1,
IGF2BP2, IGF2BP2-AS1, IGF2BP3, IGF2R, IGFALS, IGFBP2, IGFBP3, IGFBP4, IGFBP5, IGFBP6, IGFBP7, IGFBP7-AS1, IGFBPL1, IGFL2, IGFL4, IGFLR1, IGHJ3P, IGHJ5, IGHJ6, IGHMBP2, IGHV1-18, IGHV1-24, IGHV3-63, IGHV5-78, IGHV7-27,
IGHV7-81, IGHVII-44-2, IGHVII-53-1, IGHVII-60-1, IGHVIII-13-1, IGHVIII-26-1, IGKC, IGKJ1, IGKV2-30, IGKV2D-26, IGKV2D-40, IGKV3D-20, IGKV6D-41, IGLC2, IGLJ5, IGLL1, IGLL5, IGLV1-47, IGLV1-51, IGLV11-55, IGLV2-23, IGLV3-16, IGLV3-19, IGLV3-21, IGLV3-32,
IGLV4-69, IGLVV-58, IGLVV-66, IGSF10, IGSF11, IGSF22, IGSF3, IGSF8, IGSF9, IGSF9B, IHH, IK, IKBIP, IKBKB, IKBKB-DT, IKBKE, IKBKG, IKBKGP1, IKZF1, IKZF2, IKZF3, IKZF4, IKZF5, IL10, IL10RA,
IL10RB, IL11, IL11RA, IL12A, IL12A-AS1, IL12B, IL12RB1, IL12RB2, IL13, IL13RA1, IL13RA2, IL15, IL15RA, IL16, IL17B, IL17C, IL17D, IL17RA, IL17RB, IL17RC, IL17RD, IL18, IL18BP, IL18R1, IL18RAP,
IL19, IL1B, IL1R1, IL1R1-AS1, IL1R2, IL1RAP, IL1RN, IL2, IL20, IL20RA, IL21R, IL21R-AS1, IL22RA1, IL23A, IL23R, IL27, IL27RA, IL2RA, IL2RB, IL2RG, IL32, IL33, IL33R, IL34, IL3RA,
IL40, IL4I1, IL4R, IL5, IL5RA, IL6R, IL6R-AS1, IL6ST, IL6ST-DT, IL7, IL7R, IL9R, ILDR1, ILDR2, ILF2, ILF3, ILF3-DT, ILK, ILKAP, ILRUN, ILRUN-AS1, IMMP1L, IMMP2L, IMMT, IMP3,
IMP4, IMPA1, IMPA2, IMPACT, IMPDH1, IMPDH1P10, IMPDH2, INA, INAFM1, INAFM2, INAVA, INCA1, INCENP, INF2, ING1, ING2, ING2-DT, ING3, ING4, ING5, INGX, INHA, INHBA, INHBE, INIP,
INKA1, INKA2, INKA2-AS1, INMT, INMT-MINDY4, INO80, INO80B, INO80B-WBP1, INO80C, INO80D, INO80E, INPP1, INPP4A, INPP4B, INPP5A, INPP5B, INPP5D, INPP5E, INPP5F, INPP5K, INPPL1, INSIG1, INSIG1-DT, INSIG2, INSL3,
INSM1, INSM2, INSR, INSRR, INSYN1, INSYN2A, INTS1, INTS10, INTS11, INTS12, INTS13, INTS14, INTS15, INTS2, INTS3, INTS4, INTS5, INTS6, INTS6-AS1, INTS6L, INTS6L-AS1, INTS6P1, INTS7, INTS8, INTS9,
INTU, INVS, IP6K1, IP6K2, IPCEF1, IPMK, IPO11, IPO13, IPO4, IPO5, IPO7, IPO8, IPO9, IPO9-AS1, IPPK, IQANK1, IQCB1, IQCC, IQCE, IQCF5-AS1, IQCH, IQCH-AS1, IQCK, IQCN, IQGAP1,
IQGAP2, IQGAP3, IQSEC1, IQSEC2, IQSEC3, IQUB, IRAG1-AS1, IRAG2, IRAK1, IRAK1BP1, IRAK2, IRAK3, IRAK4, IREB2, IRF1, IRF2, IRF2-DT, IRF2BP1, IRF2BP2, IRF2BPL, IRF3, IRF4, IRF5, IRF6, IRF7,
IRF8, IRF9, IRGM, IRGQ, IRS1, IRS2, IRS4, IRX2, IRX3, IRX4, IRX5, IRX6, ISCA1, ISCA2, ISCU, ISG15, ISG20, ISG20L2, ISL1, ISL1-DT, ISL2, ISLR, ISLR2, ISLR2-AS1, ISM1,
ISM2, ISOC1, ISOC2, IST1, ISX, ISY1, ISY1-RAB43, ISYNA1, ITCH, ITFG1, ITFG2, ITFG2-AS1, ITGA1, ITGA11, ITGA2, ITGA2B, ITGA3, ITGA4, ITGA5, ITGA6, ITGA7, ITGA9, ITGA9-AS1, ITGAE, ITGAL,
ITGAM, ITGAV, ITGAX, ITGB1, ITGB1-DT, ITGB1BP1, ITGB2, ITGB2-AS1, ITGB3, ITGB3BP, ITGB4, ITGB5, ITGB6, ITGB7, ITGB8, ITGB8-AS1, ITIH3, ITIH4, ITIH4-AS1, ITIH5, ITIH6, ITK, ITLN1, ITLN2, ITM2B,
ITM2C, ITPA, ITPK1, ITPKA, ITPKB, ITPKB-IT1, ITPKC, ITPR1, ITPR1-DT, ITPR2, ITPR3, ITPRID2, ITPRIP, ITPRIPL1, ITPRIPL2, ITSN1, ITSN2, IVD, IVL, IVNS1ABP, IWS1, IYD, IZUMO1, IZUMO4, JADE1,
JADE2, JADE3, JAG1, JAG2, JAGN1, JAK1, JAK2, JAK3, JAKMIP1, JAKMIP1-DT, JAKMIP2, JAKMIP2-AS1, JAM2, JAM3, JAML, JARID2, JARID2-AS1, JCAD, JDP2, JHY, JKAMP, JMJD1C, JMJD1C-AS1, JMJD4, JMJD4P1
